Set: abnormality of cardiac ventricle
Species: Homo sapiens
Database: Harmonizome dataset GWASdb SNP-Phenotype Associations
Description: An abnormality of a cardiac ventricle. (Human Phenotype Ontology, HP_0001713)
Link: http://jjwanglab.org/gwasdb/gwasdb2/gwasdb2/go_trait/HP:0001713
Set type: phenotype
Association: gene-phenotype associations by manual GWAS curation
Measurement: genetic association by data aggregation from genome-wide association and other genetic association studies

Genes (91):
- EXT1 (exostosin glycosyltransferase 1)
- MAML3 (mastermind like transcriptional coactivator 3)
- NCAM1 (neural cell adhesion molecule 1)
- RYR1 (ryanodine receptor 1)
- NHERF2 (NHERF family PDZ scaffold protein 2)
- LMNTD2 (lamin tail domain containing 2)
- CERS6 (ceramide synthase 6)
- PKD1L3 (polycystin 1 like 3, transient receptor potential channel interacting)
- NTRK2 (neurotrophic receptor tyrosine kinase 2)
- DYNC2H1 (dynein cytoplasmic 2 heavy chain 1)
- WWOX (WW domain containing oxidoreductase)
- HLA-B (major histocompatibility complex, class I, B)
- ADAMTS14 (ADAM metallopeptidase with thrombospondin type 1 motif 14)
- CNKSR3 (CNKSR family member 3)
- LDLRAD3 (low density lipoprotein receptor class A domain containing 3)
- PAIP2B (poly(A) binding protein interacting protein 2B)
- DLC1 (DLC1 Rho GTPase activating protein)
- CD36 (CD36 molecule (CD36 blood group))
- PRKCE (protein kinase C epsilon)
- PIEZO1 (piezo type mechanosensitive ion channel component 1 (Er blood group))
- ZNF204P (zinc finger protein 204, pseudogene)
- RBMS3 (RNA binding motif single stranded interacting protein 3)
- FMN2 (formin 2)
- ABL2 (ABL proto-oncogene 2, non-receptor tyrosine kinase)
- FBXL18 (F-box and leucine rich repeat protein 18)
- SLC17A3 (solute carrier family 17 member 3)
- DYSF (dysferlin)
- EGFLAM (EGF like, fibronectin type III and laminin G domains)
- ZNF385D (zinc finger protein 385D)
- CCN4 (cellular communication network factor 4)
- SCN11A (sodium voltage-gated channel alpha subunit 11)
- MORC1 (MORC family CW-type zinc finger 1)
- NRG1 (neuregulin 1)
- MTDH (metadherin)
- MEST (mesoderm specific transcript)
- SCD5 (stearoyl-CoA desaturase 5)
- LAMA1 (laminin subunit alpha 1)
- MARCHF1 (membrane associated ring-CH-type finger 1)
- AKAP6 (A-kinase anchoring protein 6)
- TDP2 (tyrosyl-DNA phosphodiesterase 2)
- CLINT1 (clathrin interactor 1)
- DNAJC7 (DnaJ heat shock protein family (Hsp40) member C7)
- SHISA9 (shisa family member 9)
- ARMC2 (armadillo repeat containing 2)
- NCAM2 (neural cell adhesion molecule 2)
- APCDD1L (APC down-regulated 1 like)
- REXO4 (RNA exonuclease 4)
- CTNNA3 (catenin alpha 3)
- NRP1 (neuropilin 1)
- KCNB2 (potassium voltage-gated channel subfamily B member 2)
- CALCR (calcitonin receptor)
- SCARA3 (scavenger receptor class A member 3)
- SOX5 (SRY-box transcription factor 5)
- DPYD (dihydropyrimidine dehydrogenase)
- EPB41L4A (erythrocyte membrane protein band 4.1 like 4A)
- SLC35F3 (solute carrier family 35 member F3)
- MCTP2 (multiple C2 and transmembrane domain containing 2)
- SEZ6L (seizure related 6 homolog like)
- LOC145845 (uncharacterized LOC145845)
- BMERB1 (bMERB domain containing 1)
- NELL1 (neural EGFL like 1)
- ROBO2 (roundabout guidance receptor 2)
- PPP6R1 (protein phosphatase 6 regulatory subunit 1)
- XDH (xanthine dehydrogenase)
- CHN2 (chimerin 2)
- PPARD (peroxisome proliferator activated receptor delta)
- ERBB4 (erb-b2 receptor tyrosine kinase 4)
- PLCG2 (phospholipase C gamma 2)
- CDHR5 (cadherin related family member 5)
- MPZL1 (myelin protein zero like 1)
- LINC02873 (long independently transcribed non-coding RNA 2873)
- SPATA17 (spermatogenesis associated 17)
- LHFPL3 (LHFPL tetraspan subfamily member 3)
- RASSF8 (Ras association domain family member 8)
- CDH18 (cadherin 18)
- TMEM258 (transmembrane protein 258)
- GLRX3 (glutaredoxin 3)
- PSORS1C3 (psoriasis susceptibility 1 candidate 3)
- DCDC2 (doublecortin domain containing 2)
- COL25A1 (collagen type XXV alpha 1 chain)
- KCNIP4 (potassium voltage-gated channel interacting protein 4)
- FHIT (fragile histidine triad diadenosine triphosphatase)
- LIN7A (lin-7 cell polarity scaffold A)
- FADS2 (fatty acid desaturase 2)
- MYLK (myosin light chain kinase)
- ZBTB16 (zinc finger and BTB domain containing 16)
- TNFRSF1A (TNF receptor superfamily member 1A)
- AXIN1 (axin 1)
- PDIA2 (protein disulfide isomerase family A member 2)
- CD44 (CD44 molecule (IN blood group))
- CSF1R (colony stimulating factor 1 receptor)
